# TSPAN4

Organism: Homo sapiens
Source: miEAA, NPInter mature

microRNAs (39):
hsa-miR-548t-5p hsa-miR-431-5p hsa-miR-1178-3p hsa-miR-767-3p hsa-miR-665 hsa-miR-302d-3p hsa-miR-520b-3p hsa-miR-373-3p hsa-miR-520d-3p hsa-miR-302b-3p hsa-miR-302c-3p hsa-miR-502-3p hsa-miR-3180-3p hsa-miR-501-3p hsa-miR-20a-3p hsa-miR-17-3p hsa-miR-372-3p hsa-miR-106b-3p hsa-miR-520c-3p hsa-miR-613 hsa-miR-520a-3p hsa-miR-328-3p hsa-miR-520e-3p hsa-miR-519d-3p hsa-miR-1-3p
hsa-miR-941 hsa-miR-20b-3p hsa-miR-342-3p hsa-miR-200a-3p hsa-miR-206 hsa-miR-106a-3p hsa-miR-93-3p hsa-miR-302a-3p hsa-miR-1270 hsa-miR-512-3p hsa-miR-141-3p hsa-miR-526b-3p hsa-miR-302e hsa-miR-296-3p
